histone modifying activity
Danio rerio, Gene Ontology annotations

A catalytic activity that acts on a histone protein. Reversible histone modifications contribute to regulation of gene expression.

Identifier: GO:0140993
Parent terms: is a catalytic activity, acting on a protein
Child terms with annotated genes: histone acetyltransferase activity (17); histone deacetylase activity (19); histone demethylase activity (25); histone kinase activity (4); histone methyltransferase activity (51); histone succinyltransferase activity (1); histone glutaryltransferase activity (1); histone methacryllysine demethacrylase activity (1); histone benzoyllysine debenzoylase activity (1); histone isonicotinyllysine deisonicotinylase activity (1); histone arginine deiminase activity (1); histone ubiquitin ligase activity (2); histone deubiquitinase activity (3); histone decrotonylase activity (2)
Aspect: molecular function
Evidence codes: IEA electronic annotation

Genes annotated directly (1):
- suv39h1b (SUV39H1 histone lysine methyltransferase b): enables, IEA

Further genes annotated to more specific terms (119):
- ash1l (ASH1 like histone lysine methyltransferase)
- baz1b (bromodomain adjacent to zinc finger domain, 1B)
- carm1 (coactivator associated arginine methyltransferase 1)
- cdk10 (cyclin dependent kinase 10)
- cited1 (Cbp/p300 interacting transactivator with ED-rich tail 1)
- crebbpa (CREB binding lysine acetyltransferase a)
- crebbpb (CREB binding lysine acetyltransferase b)
- dot1l (DOT1 like histone lysine methyltransferase)
- ehmt1a (euchromatic histone lysine methyltransferase 1a)
- ehmt1b (euchromatic histone lysine methyltransferase 1b)
- ehmt2 (euchromatic histone lysine methyltransferase 2)
- ep300a (EP300 lysine acetyltransferase a)
- ep300b (EP300 lysine acetyltransferase b)
- ezh1 (enhancer of zeste 1 polycomb repressive complex 2 subunit)
- ezh2 (enhancer of zeste 2 polycomb repressive complex 2 subunit)
- gtf3c4 (general transcription factor IIIC subunit 4)
- haspin (histone H3 associated protein kinase)
- hdac1 (histone deacetylase 1)
- hdac11 (histone deacetylase 11)
- hdac12 (histone deacetylase 12)
- hdac3 (histone deacetylase 3)
- hdac4 (histone deacetylase 4)
- hdac5 (histone deacetylase 5)
- hdac7a (histone deacetylase 7a)
- hdac7b (histone deacetylase 7b)
- hdac8 (histone deacetylase 8)
- hdac9b (histone deacetylase 9b)
- jarid2b (jumonji and AT-rich interaction domain containing 2b)
- jmjd1ca (jumonji domain containing 1Ca)
- jmjd1cb (jumonji domain containing 1Cb)
- jmjd6 (jumonji domain containing 6, arginine demethylase and lysine hydroxylase)
- kat14 (lysine acetyltransferase 14)
- kat2a (lysine acetyltransferase 2A)
- kat2b (lysine acetyltransferase 2B)
- kat5b (lysine acetyltransferase 5b)
- kat6a (lysine acetyltransferase 6A)
- kat6b (lysine acetyltransferase 6B)
- kat8 (lysine acetyltransferase 8)
- kdm1a (lysine demethylase 1a)
- kdm1b (lysine demethylase 1B)
- kdm2aa (lysine demethylase 2A a)
- kdm2ab (lysine demethylase 2A b)
- kdm2bb (lysine demethylase 2B b)
- kdm3b (lysine demethylase 3B)
- kdm4aa (lysine demethylase 4A a)
- kdm4ab (lysine demethylase 4A b)
- kdm5a (lysine demethylase 5A)
- kdm5ba (lysine demethylase 5Ba)
- kdm5bb (lysine demethylase 5Bb)
- kdm5c (lysine demethylase 5C)
- kdm6a (lysine demethylase 6A)
- kdm6al (lysine (K)-specific demethylase 6A, like)
- kdm6ba (lysine demethylase 6Ba)
- kdm6bb (lysine demethylase 6B b)
- kdm7aa (lysine demethylase 7A a)
- kdm7ab (lysine demethylase 7A b)
- kdm8 (lysine demethylase 8)
- kmt2a (lysine methyltransferase 2A)
- kmt2ba (lysine methyltransferase 2Ba)
- kmt2bb (lysine methyltransferase 2Bb)
- kmt2ca (lysine methyltransferase 2Ca)
- kmt2cb (lysine methyltransferase 2Cb)
- kmt2d (lysine methyltransferase 2D)
- kmt5aa (lysine methyltransferase 5Aa)
- kmt5ab (lysine methyltransferase 5Ab)
- kmt5b (lysine methyltransferase 5B)
- kmt5c (lysine methyltransferase 5C)
- meaf6 (MYST/Esa1-associated factor 6)
- mettl23 (methyltransferase 23, arginine)
- mindy2 (MINDY lysine 48 deubiquitinase 2)
- mysm1 (Myb-like, SWIRM and MPN domains 1)
- naa40 (N-alpha-acetyltransferase 40, NatD catalytic subunit)
- naa50 (N-alpha-acetyltransferase 50, NatE catalytic subunit)
- naa60 (N-alpha-acetyltransferase 60, NatF catalytic subunit)
- nsd1a (nuclear receptor binding SET domain protein 1a)
- nsd1b (nuclear receptor binding SET domain protein 1b)
- nsd2 (nuclear receptor binding SET domain protein 2)
- nsd3 (nuclear receptor binding SET domain protein 3)
- ntmt1 (N-terminal Xaa-Pro-Lys N-methyltransferase 1)
- padi2 (peptidyl arginine deiminase, type II)
- phf2 (PHD finger protein 2)
- phf8 (PHD finger protein 8)
- prdm16 (PR domain containing 16)
- prdm2b (PR domain containing 2, with ZNF domain b)
- prdm6 (PR domain containing 6)
- prdm9 (PR domain containing 9)
- prkcbb (protein kinase C, beta b)
- prmt1 (protein arginine methyltransferase 1)
- prmt2 (protein arginine methyltransferase 2)
- prmt6 (protein arginine methyltransferase 6)
- prmt7 (protein arginine methyltransferase 7)
- prmt8b (protein arginine methyltransferase 8b)
- riox1 (ribosomal oxygenase 1)
- rnf2 (ring finger protein 2)
- setd1a (SET domain containing 1A, histone lysine methyltransferase)
- setd1ba (SET domain containing 1B, histone lysine methyltransferase a)
- setd1bb (SET domain containing 1B, histone lysine methyltransferase b)
- setd2 (SET domain containing 2, histone lysine methyltransferase)
- setd3 (SET domain containing 3, actin histidine methyltransferase)
- setd7 (SET domain containing 7, histone lysine methyltransferase)
- setdb1a (SET domain bifurcated histone lysine methyltransferase 1a)
- setdb1b (SET domain bifurcated histone lysine methyltransferase 1b)
- setdb2 (SET domain bifurcated histone lysine methyltransferase 2)
- si:dkey-103i16.6 (si:dkey-103i16.6)
- sirt1 (sirtuin 1)
- sirt2 (sirtuin 2 (silent mating type information regulation 2, homolog) 2 (S. cerevisiae))
- sirt3 (sirtuin 3)
- sirt5 (sirtuin 5)
- sirt7 (sirtuin 7)
- smyd1a (SET and MYND domain containing 1a)
- smyd2a (SET and MYND domain containing 2a)
- smyd2b (SET and MYND domain containing 2b)
- smyd3 (SET and MYND domain containing 3)
- smyd4 (SET and MYND domain containing 4)
- smyd5 (SMYD family member 5)
- suv39h1a (SUV39H1 histone lysine methyltransferase a)
- taf1 (TAF1 RNA polymerase II, TATA box binding protein (TBP)-associated factor)
- uhrf1 (ubiquitin-like with PHD and ring finger domains 1)
- usp16 (ubiquitin specific peptidase 16)
